Relations of Homo sapiens ALDH1A1 in MSigDB transcription factor motif sets, through Pathway Commons

ALDH1A1 has its expression controlled by FOXO4; GATA1; HLF; IRF8; LHX3; MYOD1; NFIL3; POU2F1; REPIN1; TAL1; TCF3; TFAP4; ZEB1.